Relations of Homo sapiens ZNF239 in curated interaction databases, through Pathway Commons

ZNF239 interacts with CARD10 (IntAct/BioGRID) [PMID 32296183]; CEP70 (IntAct/BioGRID) [PMID 25416956, 32296183]; CUL3 (BioGRID) [PMID 35563538]; GRN (IntAct) [PMID 32814053]; KRTAP10-6 (IntAct/BioGRID) [PMID 32296183]; LMNA (BioGRID/HPRD) [PMID 12409453]; MTUS2 (IntAct/BioGRID) [PMID 32296183]; RNF4 (BioGRID) [PMID 29180619]; SPRED1 (IntAct) [PMID 32814053]; WFS1 (IntAct) [PMID 32814053]; WTAP (IntAct/BioGRID) [PMID 32296183].